Organism: Homo sapiens
Source: Probes & Drugs

Targets (23):
- TSHR (thyroid stimulating hormone receptor): biochemical pActivity 5.3
- CYP3A4 (cytochrome P450 family 3 subfamily A member 4): biochemical pActivity 4.6
- GRIN2D (glutamate ionotropic receptor NMDA type subunit 2D): biochemical pActivity 6.08
- GRIN2C (glutamate ionotropic receptor NMDA type subunit 2C): biochemical pActivity 6.08
- GRIN1 (glutamate ionotropic receptor NMDA type subunit 1): biochemical pActivity 6.08
- CYP1A2 (cytochrome P450 family 1 subfamily A member 2): biochemical pActivity 4.5
- GRIK3 (glutamate ionotropic receptor kainate type subunit 3): biochemical pActivity 5.54
- LMNA (lamin A/C): biochemical pActivity 7.5
- GRIK4 (glutamate ionotropic receptor kainate type subunit 4): biochemical pActivity 5.54
- HPGD (15-hydroxyprostaglandin dehydrogenase): biochemical pActivity 4.5
- MAPT (microtubule associated protein tau): biochemical pActivity 6.0
- GRIK5 (glutamate ionotropic receptor kainate type subunit 5): biochemical pActivity 5.54
- GRIN2B (glutamate ionotropic receptor NMDA type subunit 2B): biochemical pActivity 6.08
- GRIN3A (glutamate ionotropic receptor NMDA type subunit 3A): biochemical pActivity 6.08
- GRIA3 (glutamate ionotropic receptor AMPA type subunit 3): biochemical pActivity 6.44
- GRIA2 (glutamate ionotropic receptor AMPA type subunit 2): biochemical pActivity 6.44
- BLM (BLM RecQ like helicase): biochemical pActivity 5.45
- GRIA4 (glutamate ionotropic receptor AMPA type subunit 4): biochemical pActivity 6.44
- GRIN3B (glutamate ionotropic receptor NMDA type subunit 3B): biochemical pActivity 6.08
- GRIN2A (glutamate ionotropic receptor NMDA type subunit 2A): biochemical pActivity 6.08
- GRIA1 (glutamate ionotropic receptor AMPA type subunit 1): biochemical pActivity 6.44
- GRIK2 (glutamate ionotropic receptor kainate type subunit 2): biochemical pActivity 5.54
- GRIK1 (glutamate ionotropic receptor kainate type subunit 1): biochemical pActivity 5.54

Compound: FG-9041
